Phenotype: abolished protein-RNA interaction
Species: Schizosaccharomyces pombe
Database: PomBase single-locus phenotype annotations
Description: A molecular function phenotype in which an interaction between a protein and RNA does not occur. One of the relevant gene products may be encoded by the mutated gene, or both the RNA and protein may be encoded by genes other than the mutated one.
Identifier: FYPO:0002133
Synonyms: abolished RNA binding; abolished RNA-protein interaction; RNA binding abolished
Parent terms: is a abnormal protein-RNA interaction

Genes whose perturbation gives this phenotype (23):
- mei2 (RNA-binding protein Mei2): mei2-F644A (amino_acid_mutation, Overexpression, quantitative PCR) PMID:33536434
- dcr1 (dicer): dcr1-delta-loop2 (partial_amino_acid_deletion, Not assayed or wild type, Other) PMID:21847092; dcr1-K1265A (amino_acid_mutation, Not assayed or wild type, Other) PMID:21847092; dcr1-R1322A (amino_acid_mutation, Not assayed or wild type, Other) PMID:21847092
- srp7 (ncRNA): srp7-A154U (nucleotide_mutation, Not assayed or wild type, Electrophoretic mobility shift assay data) PMID:8041618; srp7-G4C (nucleotide_mutation, Not assayed or wild type, Electrophoretic mobility shift assay data) PMID:8041618; srp7-TS-point (nucleotide_mutation, Not assayed or wild type, Electrophoretic mobility shift assay data) PMID:8041618
- nam1 (ncRNA): nam1-1 (nucleotide_mutation, Not assayed or wild type, Western blot assay) PMID:28765164
- clr4 (histone lysine H3-K9 methyltransferase (Suv39) Clr4): clr4-alpha-mut (amino_acid_mutation, Not assayed or wild type, Electrophoretic mobility shift assay data) PMID:22727667; clr4-IDR-Mut3 (amino_acid_mutation, Not assayed or wild type, Other) PMID:40923761; clr4-IDR-Mut2 (amino_acid_mutation, Not assayed or wild type, Other) PMID:40923761; 1 more
- pof8 (LARP7 family RNA-binding protein Pof8/Lar7): pof8-F2R (amino_acid_mutation, Not assayed or wild type, gel electrophoresis) PMID:33378677; pof8-R343A (amino_acid_mutation, Not assayed or wild type, Co-immunoprecipitation experiment) PMID:29422503; pof8delta2-10 (partial_amino_acid_deletion, Not assayed or wild type, gel electrophoresis) PMID:33378677; 5 more
- seb1 (poly(A)site selection protein Seb1): seb1-F445A (amino_acid_mutation, Not assayed or wild type, Other) PMID:28367989; seb1-R472E (amino_acid_mutation, Not assayed or wild type, Other) PMID:28367989
- erh1 (protein erh1): erh1-I11R,L13R (amino_acid_mutation, Not assayed or wild type, quantitative PCR) PMID:31974447
- thc1 (protein Thc1): thc1delta (deletion, gel electrophoresis) PMID:37403782
- pek1 (MAP kinase kinase Pek1): pek1-A (amino_acid_mutation, Not assayed or wild type, gel electrophoresis) PMID:12931193
- swi6 (heterochromatin (HP1) family chromodomain protein Swi6): swi6-shadow (partial_amino_acid_deletion, Not assayed or wild type, Electrophoretic mobility shift assay data) PMID:22683269; swi6-chromo (partial_amino_acid_deletion, Not assayed or wild type, Electrophoretic mobility shift assay data) PMID:22683269
- chp1 (heterochromatin (HP1) family chromodomain protein Chp1): chp1-3/3 (partial_amino_acid_deletion, Not assayed or wild type, Electrophoretic mobility shift assay data) PMID:22727667; chp1-1/3-delta38-55 (partial_amino_acid_deletion, Not assayed or wild type, Electrophoretic mobility shift assay data) PMID:22727667
- trm10 (tRNA m(1)G methyltransferase Trm10): trm10-74-M4 (amino_acid_mutation, Not assayed or wild type, Electrophoretic mobility shift assay data) PMID:24081582; trm10-7-M5 (amino_acid_mutation, Not assayed or wild type, Electrophoretic mobility shift assay data) PMID:24081582; trm10-74-M7 (amino_acid_mutation, Not assayed or wild type, Electrophoretic mobility shift assay data) PMID:24081582; 1 more
- mmi1 (YTH family RNA-binding protein Mmi1): mmi1-Y466F (amino_acid_mutation, Overexpression, quantitative PCR) PMID:33536434; mmi1-Y352F (amino_acid_mutation, Overexpression, quantitative PCR) PMID:33536434; mmi1-deltaYTH (unknown, Not assayed or wild type, gel electrophoresis) PMID:29424342
- eri1 (double-strand siRNA ribonuclease Eri1): eri1-EXO (partial_amino_acid_deletion, Not assayed or wild type, Enzyme assay data) PMID:16797182
- sme2 (ncRNA): sme2-3' (partial_nucleotide_deletion, Not assayed or wild type, gel electrophoresis) PMID:24920274
- bmc1 (Bin3 family regulator): bmc1delta (deletion, gel electrophoresis) PMID:37403782
- snR107: snR107-kloopmut (nucleotide_mutation, Not assayed or wild type, gel electrophoresis) PMID:40185772
- tel1 (ATM checkpoint kinase): tel1-4 (partial_amino_acid_deletion, Not assayed or wild type, Co-immunoprecipitation experiment) PMID:34686329
- pmk1 (MAP kinase Pmk1): pmk1delta (deletion, gel electrophoresis) PMID:12931193
- tor1 (TORC2 serine/threonine protein kinase Tor1): tor1-4 (partial_amino_acid_deletion, Not assayed or wild type, Co-immunoprecipitation experiment) PMID:34686329; tor1-3 (partial_amino_acid_deletion, Not assayed or wild type, Co-immunoprecipitation experiment) PMID:34686329
- tti1 (TTT co-chaperone complex, armadillo-type fold subunit Tti1): tti1-CKO (wild_type, Knockdown, Co-immunoprecipitation experiment) PMID:34686329
- tra1 (SAGA complex, phosphatidylinositol pseudokinase subunit Tra1): tra1-ATG (nucleotide_mutation, Not assayed or wild type, Co-immunoprecipitation experiment) PMID:34686329; tra1-6 (partial_amino_acid_deletion, Not assayed or wild type, Co-immunoprecipitation experiment) PMID:34686329
